GO term: regulation of filopodium assembly
Species: Drosophila melanogaster
Database: Gene Ontology annotations
Description: Any process that modulates the frequency, rate or extent of the assembly of a filopodium, a thin, stiff protrusion extended by the leading edge of a motile cell such as a crawling fibroblast or amoeba, or an axonal growth cone.
Identifier: GO:0051489
Synonyms: regulation of filopodia biosynthesis; regulation of filopodia formation; regulation of filopodium formation
Parent terms: is a regulation of plasma membrane bounded cell projection assembly
Regulates: regulates filopodium assembly
Child terms with annotated genes: negative regulation of filopodium assembly (3); positive regulation of filopodium assembly (26)
Aspect: biological process
Evidence codes: IBA biological aspect of ancestor; IDA direct assay; IMP mutant phenotype

Genes annotated directly (12):
- Galphaf (G protein alpha subunit f): involved in, IMP PMID:24163435
- SCAR (SCAR): involved in, IMP PMID:24183239
- Rho1 (Rho1): involved in, IMP PMID:24163435
- ena (enabled): involved in, IMP PMID:19846663
- CG9288 (uncharacterized protein): involved in, IBA
- C1GalTA (Core 1 Galactosyltransferase A): involved in, IMP PMID:25779703
- N (Notch): involved in, IMP PMID:21447553
- dia (diaphanous): involved in, IMP PMID:19846663
- CaMKII (Calcium/calmodulin-dependent protein kinase II): involved in, IMP PMID:16192377
- DAAM (Dishevelled Associated Activator of Morphogenesis): involved in, IDA PMID:19052223
- cpa (capping protein alpha): involved in, IMP PMID:24183239
- Arp2 (Actin-related protein 2): involved in, IMP PMID:24183239

Further genes annotated to more specific terms (24):
Abi, aPKC, Arp3, Arpc1, baz, Cdc42, CG15456, chic, cpb, Cyfip, Flo2, hep, HSPC300, kon, kra, kug, Lar, Mipp1, par-6, pico, Rab35, Rac1, shot, sif
